NUDT21 (Homo sapiens): relations recorded in MSigDB transcription factor motif sets

NUDT21 has its expression controlled by ELK1; ETS2; FOXN1; GABPA; GABPB1; GABPB2; MYOD1; TCF3.